Set: ino80
Organism: Homo sapiens
Source: Harmonizome dataset GeneRIF Biological Term Annotations
Set type: biological term
Association: gene-biological term associations from literature-supported statements describing functions of genes
Measurement: association by literature curation
INO80 complex subunit. This gene encodes a subunit of the chromatin remodeling complex, which is classified into subfamilies depending on sequence features apart from the conserved ATPase domain. This protein is the catalytic ATPase subunit of the INO80 chromatin remodeling complex, which is characterized by a DNA-binding domain. This protein is proposed to bind DNA and be recruited by the YY1 transcription factor to activate certain genes. Alternative splicing results in multiple transcript variants. [provided by RefSeq, Aug 2013] (NCBI Entrez Gene Database, 54617)

Genes (7):
- YY1 (YY1 transcription factor)
- INO80 (INO80 complex ATPase subunit)
- INO80C (INO80 complex subunit C)
- RUVBL1 (RuvB like AAA ATPase 1)
- UCHL5 (ubiquitin C-terminal hydrolase L5)
- RUVBL2 (RuvB like AAA ATPase 2)
- ACTR8 (actin related protein 8)
